Relations of Homo sapiens NOL12 in MSigDB transcription factor motif sets, through Pathway Commons

NOL12 has its expression controlled by ELK1; GABPA; GABPB2; SP1; TCF3.